Set: HOP-62
Species: Homo sapiens
Database: Harmonizome dataset Klijn et al., Nat. Biotechnol., 2015 Cell Line Gene Expression Profiles
Description: Non-small cell lung adenocarcinoma cell line. (BRENDA Tissue and Enzyme Source Ontology, BTO_0004080)
Set type: cell line
Association: gene-cell line associations by differential expression of gene across cell lines
Measurement: gene expression by RNA-seq

High expression (361):
HJURP, CLPTM1, OPA3, MARK4, SYMPK, BCL3, TPX2, RASGRF2, CHMP6, EIF5A2, DMWD, TOMM40, NECTIN2, BICD1, DBF4B, CLASRP, ERCC2, USP40, MYL12A, POLR1G, GTSE1, LPIN2, PPP4R1, PRR11, RBBP7,
NDC80, SSPN, IL11, CAMK2A, KLC3, ERCC1, ADARB1, KIF20A, CDC20, PTPRJ, ZNF112, TGFB2, CCDC77, VAPA, ZNF180, TRIM17, CDCA3, SLC12A8, TUBB6, RIPOR1, KIF4A, CENPE, PEX14, REP15, PVR,
TNFRSF1A, TOP2A, RAB12, KIF14, PHLPP2, TACC3, ACTG1, SYAP1, ZNF664-FAM101A, TRIM6, MPRIP, ENG, NEK2, BRD8, HEG1, BRPF3, ASXL1, PLOD2, GEMIN7, JCAD, RARRES1, CYP2S1, LOC642852, RAD52, CEP192,
MYRF, OGFOD3, MTCL1, SHCBP1, PRC1-AS1, KIF2C, TACC1, GEM, ST3GAL2, POFUT1, SGO1, BLOC1S3, SPA17, MED21, METTL4, SPAG5, FLNC, VASP, RALBP1, YES1, TMEM44, SRGAP2B, PIMREG, LTBP3, MRC2,
KPNA2, IGFBP4, CDCA8, BIRC5, MYLK-AS1, ASB1, SLIT2, KIF18B, CDC42EP4, ZNF699, NCAPD2, FBF1, CCDC134, LOC100130331, AURKA, PLXNB2, TRIM6-TRIM34, IPO8, ZNF519, SNRPD2, SRSF4, LEPR, WNK1, SLC7A11-AS1, PLK1,
PTPN2, CLCF1, PRC1, SEH1L, EML2, PANX2, ASPM, DMPK, MIR3661, PSMC3IP, EPHA2, AZIN2, TWSG1, HRH1, SLC16A3, ZKSCAN3, SMAD3, SLC7A11, PRH1-PRR4, HMMR, DGCR11, NBPF8, KPNB1, KDM5A, NRSN2,
NBPF10, PPP1R37, LOC100289580, WDR62, FGFRL1, NDUFV2, PRNP, CRY1, KIF7, LMAN2L, TUBA1C, LTO1, ANKRD11, TM4SF1, EXT1, STK35, SOCS3, BAIAP2, CEP131, TINAGL1, SERINC2, COL6A1, MIR1825, CENPA, MYLK,
FBXO17, SMARCA1, AFG3L2, NSD2, NUF2, ARAP3, ROR1, COL6A2, TFPI, GPN2, TRAF3, CENPI, RGMB-AS1, DLGAP5, PARVA, USP22, ARL16, FSTL3, CD151, GAS2L1, SSR4P1, AMIGO3, ERGIC2, HOXA3, SMG9,
ZNF175, CDC25B, WDR1, STAG1, DDX11, POFUT2, MCTS2, TVP23C, DNM1L, LINC02693, SAP30BP, SCYL1, SLC13A4, CUL4B, CSNK1D, ISCA2, SLC41A3, NCAPG, RNF4, SMCHD1, G6PD, FADD, ADAM9, CEP55, CDC25C,
PNPLA2, AFAP1, EDARADD, PAF1, PDRG1, EPHB2, INCENP, EMC1, HUWE1, MAP2K4, SEC22B, APIP, SYNPO, KIF4B, SYNJ2, SAP30L-AS1, OGFRL1, PIEZO1, AFAP1-AS1, KIF3B, RPL13AP20, FAAP100, ATN1, RAB31, SNAI1,
TAF15, KIF18A, LOC100506504, MINPP1, GPR135, PAPSS2, CDK14, DNMBP-AS1, PTPRG, CAP2, LRRC37BP1, THOC1, KLHL5, POC1A, NINL, FGFR1OP2, NBPF14, LACTB, CCNA2, TICAM2, TUBG1, KIF20B, RELA, UBE2J2, MYL12B,
PROSER3, NT5C3B, KCTD2, SCLT1, CLIC4, SEPTIN9, TNFRSF10D, AP5S1, PYROXD2, MIR3605, AAK1, ULBP2, ASPH, PDCD5, ITGA3, YARS2, TRIM16L, ZNF76, PTTG1, MAPRE1, PAK4, HYI, USB1, CNEP1R1, ITPR2,
PDGFA, HERC2P2, APOLD1, MYLK2, LLGL1, SNORD14E, RASA1, TNS3, CYB5R3, CLVS1, SRSF10, ARHGEF26, USP14, PIF1, IQGAP3, NBPF12, CASS4, CCDC91, CDCA5, BTN2A1, SRGAP2, ORC6, BAIAP2-DT, ADAM19, DHRS3,
ARMC1, NR2F1, RAB34, SLC38A12, TMEM39B, TVP23B, CIT, HSPG2, POP4, EMILIN2, HYLS1, PCED1B, SH3TC1, LCOR, RELB, COL4A2, SLC9D1, DNAJC24, FZD7, ARR3, RHNO1, SNORD14C, FN3KRP, CD44, AOX1,
YIPF5, CATSPERH, BHLHE41, BIRC2, LUZP1, SPECC1, TXNRD1, AMN1, TIGD2, BBX, TUBGCP5

Low expression (501):
TDP1, ASMTL-AS1, PLCXD1, SLC30A5, TTYH1, SNORA60, TRAPPC13, ZBED3-AS1, RDH13, SNHG11, PRSS36, FBXO7, SCIMP, LOC554206, FOXP3, RPPH1, SLC5A4, JMJD8, RAD17, NLRP9, SCART1, SLC8A2, NEURL1, C15orf61, MTREX,
EFNA3, PCBP1-AS1, PRR14L, GP6, WDR24, KREMEN2, C1orf54, RAB9A, CFAP157, ZSWIM3, ABCC11, LRRC70, MEIOB, SLC27A5, PPFIBP2, TMEM160, RELCH, EEF2K, EPS8L1, CSKMT, TMEM253, ECT2L, IQCH-AS1, MST1P2, ZRSR2,
FUT2BP, PISD, VPS4B, TTC32, KDM7A-DT, FBXL16, OFD1, STX17-AS1, DBP, GPBP1, IPO11, TAF9, PPFIA3, ZDHHC11B, PIK3R1, LOC391322, ZNF805, EIPR1, COX5A, L3MBTL1, C9orf152, SNORD58A, SNORA71E, IFI27L1, CNBD2,
KGD4, CCZ1B, DEPDC5, LOC730081, ASMTL, BLOC1S1, HES6, SLC35A3, SWSAP1, LOC100287497, SMIM15, MIR4685, MAP3K15, MYBPC3, ZNF460, GAD1, BLOC1S1-RDH5, SREK1IP1, SACK1E, TMEM266, SMIM26, MRPS21, RMRP, BRME1, MBLAC1,
ACTL10, ZNF283, WDSUB1, LOC113230, TRUB1, LCMT1, NLN, PAQR4, PPM1J, RIMKLA, LOC643770, TCEANC, CD99P1, LOC100130950, PPWD1, COX14, RNA28S5, SLC16A8, CYB5R2, LRIF1, ATP5F1A, SPG21, SNORA68, PRRG2, SAXO2,
LRGUK, ANXA2R, PCDHB10, RNY5, TRAPPC2, LDLRAD1, TAB3, GALNT18, WEE2-AS1, SEPHS2, MYBPC2, ZNF815P, MXI1, CMBL, PHKA2-AS1, THOC6, MIR4680, RFXANK, HPS1, BZW2, TLL2, H4C5, PTPRCAP, CCDC121, MCCD1,
ZNF747, BLCAP, ACKR2, RTCB, KCNH2, KAZALD1, SLC38A9, DHX29, FAM162A, LOC285819, LINC01431, HEXA-AS1, CTU1, SHOC2, NKD2, PRDX5, RPS11, WDR45, SLC25A23, IFT70B, ZNF581, PRODH, MXD1, GEMIN8P4, ABCA17P,
KIF2A, GDAP2, CACNA1I, CDK7, ZDHHC23, TRIM28, PIGA, DIMT1, CDIPTOSP, RDH12, VPS29, WDR83OS, FAM53B, ARID3A, EDC3, PDCD4, ZNF580, ZNF561, MIER3, PLEKHG1, BCLAF3, SPRYD4, ECI1, RAP1GAP2, KDM6A,
PHLPP1, KLRG1, ZNF133, CBR4, MIR4263, SEC23B, TXNL1, NOP10, NUDT7, NPC1L1, ARL15, IKZF5, ATP9B, ZNF174, PLPP1, SNORA57, RPRD1B, H2BC8, MOCS3, RGS16, WFDC3, APOBEC3A, BORCS7, MPC1, STUB1,
NARS1, NHLRC3, SFI1, SNX30, ZNF518A, ATXN7L2, NDUFS4, LOC100289097, ZNF407-AS1, SHMT2, SCARNA17, UBC, PDCD4-AS1, LENG9, PPP1R27, CARMIL3, CYP2R1, WNT10B, PIGH, SCARNA2, SYP, CS, DCTN5, ANKZF1, ALKBH2,
LOC100505549, AMHR2, RALGAPA2, SHISAL2B, LOC100652758, CCDC88B, CLCN5, MUC4, AMY2B, WARS2, PARD6G-AS1, SF3B2, CIMAP2, STPG3-AS1, RSPH1, SULT2B1, ASNS, LOC100652972, C10orf95-AS1, IPMK, PPP2R5A, GPR35, TMEM141, RIMS3, VMA22,
C10orf95, BBC3, FPGT, CA14, GRID2IP, LOC100506674, PHKA2, ASB8, APOBEC3B, HYAL3, NTPCR, CCDC87, LOC654841, PRSS8, LOC284009, ZCCHC2, CCDC81, SLC51A, PTGR3, YWHAH, C8G, ERBIN, LOC143188, ARK2N, RENBP,
ZNF263, TMEM86A, HP11026, DYM, RBBP9, ALG1L2, HESX1, ZP3, SLC22A1, GON7, RBAKDN, INO80B, NPL, DNASE1L2, PRPS2, TMEM260, GRTP1, GNG7, SEC11C, FAM204A, ADO, ANKRD24, SARS1, PITRM1, GABPB1-IT1,
SLC17A5, NDUFA13, MANEAL, MIR3682, PIERCE2, COQ7, HSD17B6, ATP6V1G2, ADCK2, ZNF81, ATL1, SLC71A1, PITRM1-AS1, WDR83, SNX18, ANKRD49, HMG20A, NUDT8, ZNF268, GTF2B, ATG9B, C20orf204, UXT, LINC01144, DPM2,
COL4A3, IFT70A, ADAM11, MYCL, SERINC5, KBTBD7, SGK2, ZNRF2, COMTD1, POLR2J2, RAB3D, CHMP4B, MAPK3, MAGIX, REEP1, ZNF766, MIR630, IMP3, LYRM1, ATP5MK, GARS1, SLC17A7, CCDC175, MYADML2, NR2F6,
POU5F1, NELFCD, SRRM2-AS1, LMF1, H4C16, SIGMAR1, NRBF2, MRPL34, LOC100132352, LRRC8B, SMIM8, TJP3, NMRAL1, RAB11A, PDHA1, ZBED3, ACBD5, IL17RB, SLC25A41, TRIM23, USP27X, ZNF552, RALGAPB, ZNF79, SIKE1,
CCDC125, PET100, LOC100507395, EPRS1, NSMCE4A, PPP4R1L, LOC100131691, PRDM12, RAB30-DT, SORD, CCDC106, DUT, FIBP, MACROD1, CXXC1, STKLD1, NHSL1-AS1, TRUB2, DNAJC17, MID1IP1, NR4A2, ATP6V1G1, LOC100130987, COLEC11, BCL2L11,
LOC100505932, TMEM117, TMEM186, MT-ND6, ATOSA, MCM6, MRPL21, ASPRV1, FAM47E, TMEM198, ZBED1, DNASE2, DCLRE1A, CLPX, DYRK2, GPM6B, UQCC5, MED25, ZNF277, ZMYND15, SYT2, ESR2, ZNF688, HCFC1R1, EBP,
CPEB3, CHMP2A, PCOTH, MFF, JMY, OAS1, FAM217B, RNU2-1, UBA52, CFAP68, MIR762, RTCA-AS1, NAA80, NDUFAF2, MCF2L, PNPLA7, TNNC1, SFXN4, CFL1P1, PSPC1, UPK3BL1, C20orf144, COX8A, BCL2A1, MIR4721,
MIR4271, LETMD1, ZDHHC6, USP33, CCDC22, DNAJC19, MBD2, GPD1, RPL18, ALOXE3, RNF144B, RAB6A, RPS5, ZNF713, LOC100287329, ULK4, TP53, CLN3, FGFBP3, RNF167, ELF1, IER3IP1, KHK, SMIM11, TP53RK,
RNU2-2
